Organism: Mus musculus
Source: Mouse Genome Informatics, Mammalian Phenotype annotations of single-gene genotypes

Genes whose perturbation gives this phenotype (1):
- Mapk8ip3 (mitogen-activated protein kinase 8 interacting protein 3): Mapk8ip3<tm1Plhn>/Mapk8ip3<tm1Plhn> PMID:15572149

Phenotype: increased hippocampal fornix size
increased size of the hippocampal fornix
Identifier: MP:0020546
Synonyms: enlarged fornix hippocampus; enlarged hippocampal fornix; enlarged hippocampus fornix; increased fornix hippocampus size; increased hippocampus fornix size
Parent terms: is a abnormal hippocampal fornix size
